nicotinate transmembrane transporter activity (GO:0090416)
Homo sapiens, miEAA, GO Annotations indirect mature

microRNAs (1):
hsa-miR-26b-5p
